# circular

Organism: Homo sapiens
Source: Harmonizome dataset GeneRIF Biological Term Annotations
Set type: biological term
Association: gene-biological term associations from literature-supported statements describing functions of genes
Measurement: association by literature curation

Genes (73):
- ARF5 (ARF GTPase 5)
- MCM2 (minichromosome maintenance complex component 2)
- CALM1 (calmodulin 1)
- LMAN1 (lectin, mannose binding 1)
- TACR1 (tachykinin receptor 1)
- JAG1 (jagged canonical Notch ligand 1)
- CARTPT (CART prepropeptide)
- UGCG (UDP-glucose ceramide glucosyltransferase)
- MCFD2 (multiple coagulation factor deficiency 2, ER cargo receptor complex subunit)
- CRYGS (crystallin gamma S)
- TTR (transthyretin)
- ARF1 (ARF GTPase 1)
- CLU (clusterin)
- PIP (prolactin induced protein)
- CNR2 (cannabinoid receptor 2)
- C4A (complement C4A (Chido/Rodgers blood group))
- PSIP1 (PC4 and SRSF1 interacting protein 1)
- HTT (huntingtin)
- GCG (glucagon)
- EIF2S1 (eukaryotic translation initiation factor 2 subunit alpha)
- ALB (albumin)
- AGO2 (argonaute RISC catalytic component 2)
- NFKB1 (nuclear factor kappa B subunit 1)
- KARS1 (lysyl-tRNA synthetase 1)
- ABCC6 (ATP binding cassette subfamily C member 6)
- SP1 (Sp1 transcription factor)
- ENTPD6 (ectonucleoside triphosphate diphosphohydrolase 6)
- C4B (complement C4B (Chido/Rodgers blood group))
- CDKN2A (cyclin dependent kinase inhibitor 2A)
- S100A12 (S100 calcium binding protein A12)
- MYOC (myocilin)
- TP53 (tumor protein p53)
- TFPI2 (tissue factor pathway inhibitor 2)
- NEU2 (neuraminidase 2)
- ORM1 (orosomucoid 1)
- PML (PML nuclear body scaffold)
- PCNA (proliferating cell nuclear antigen)
- TPM1 (tropomyosin 1)
- POLE (DNA polymerase epsilon, catalytic subunit)
- ARAP1 (ArfGAP with RhoGAP domain, ankyrin repeat and PH domain 1)
- SNCA (synuclein alpha)
- TOP2B (DNA topoisomerase II beta)
- GTF2H2 (general transcription factor IIH subunit 2)
- AHCY (adenosylhomocysteinase)
- SNCB (synuclein beta)
- CACNA1C (calcium voltage-gated channel subunit alpha1 C)
- APLN (apelin)
- TSN (translin)
- APP (amyloid beta precursor protein)
- GJA1 (gap junction protein alpha 1)
- GINS2 (GINS complex subunit 2)
- TH (tyrosine hydroxylase)
- TF (transferrin)
- KIT (KIT proto-oncogene, receptor tyrosine kinase)
- DHX36 (DEAH-box helicase 36)
- HBA1 (hemoglobin subunit alpha 1)
- UBTF (upstream binding transcription factor)
- CDKN2B (cyclin dependent kinase inhibitor 2B)
- VSNL1 (visinin like 1)
- MAPT (microtubule associated protein tau)
- CDR1 (cerebellar degeneration related 1)
- CDC45 (cell division cycle 45)
- CNR1 (cannabinoid receptor 1)
- NAA10 (N-alpha-acetyltransferase 10, NatA catalytic subunit)
- EGFR (epidermal growth factor receptor)
- HPCAL1 (hippocalcin like 1)
- PTGIS (prostaglandin I2 synthase)
- CD81 (CD81 molecule)
- APLNR (apelin receptor)
- RELA (RELA proto-oncogene, NF-kB subunit)
- GUCA2A (guanylate cyclase activator 2A)
- LONP1 (lon peptidase 1, mitochondrial)
- MIR671 (microRNA 671)
